# Signaling By NODAL R-HSA-1181150

Organism: Homo sapiens
Source: Enrichr library Reactome 2022
Set type: genes taking part in a curated pathway
Resource: https://reactome.org/download-data

Genes (22):
DAND5, PCSK6, DRAP1, ACVR2A, ACVR1B, FOXO3, FOXH1, FURIN, MAPK1, CERS1, MAPK3, NODAL, CFC1, ACVR1C, CRIPTO, SMAD2, LEFTY2, ACVR2B, LEFTY1, SMAD3, CRIPTO3, SMAD4
